microRNA set: GSK-3β
Species: Homo sapiens
Database: miEAA, NPInter mature

microRNAs (1):
hsa-miR-431-5p
